Gene list: endoplasmic reticulum
Species: Homo sapiens
Database: Harmonizome dataset LOCATE Curated Protein Localization Annotations
Description: The irregular network of unit membranes, visible only by electron microscopy, that occurs in the cytoplasm of many eukaryotic cells. The membranes form a complex meshwork of tubular channels, which are often expanded into slitlike cavities called cisternae. The ER takes two forms, rough (or granular), with ribosomes adhering to the outer surface, and smooth (with no ribosomes attached). (Gene Ontology, GO_0005783)
Link: http://locate.imb.uq.edu.au/searchpages/HumanGO:0005783.shtml
Set type: cellular component
Association: protein-cellular component associations from low-throughput or high-throughput protein localization assays
Measurement: association by data aggregation

Genes (834):
A1CF, BCAP29, DHDDS, AVPR2, PCYT1B, SSR4, MESD, LPGAT1, IER3IP1, GOLIM4, APEX1, SLC10A3, PTGIS, IER3, SEC24D, SLC33A1, TMEM9, CYP46A1, ANKRD13C, ICA1, IRAG1, CYP17A1, SLC27A5, CNBP, PLCL2,
ANTXR2, PDILT, SV2A, KCNN3, MAGT1, RHOQ, CYP4F11, HLA-A, ATF6, CFH, SEC22B, EPOR, MTTP, PDZD2, ERAP2, SAR1B, SYNPR, PSMB8, CREG1, TECR, YIPF3, MAMDC2, PARM1, NSDHL, CYP2A13,
SEC22A, TAFAZZIN, PLA2G6, RAMP1, SLC52A1, EMID1, AHCYL1, CREB3L1, SSR3, HSD3B1, VHL, TXNDC12, PIP4K2B, AKAP1, SPNS1, FOS, GIMAP4, EIF2AK3, SPCS3, SEC11A, EPHA5, HPSE, APLP1, RPL10, SREBF2,
PHTF1, TUSC3, CRISPLD2, YIPF6, PKMYT1, PTPN1, CREB3, PLA2G2A, SLC10A7, ARSF, MAN1A1, VPS26A, HSD3B2, SGPL1, ALG2, BSCL2, LEMD3, CEL, KDSR, SERP1, QSOX1, RGL4, HTR3A, HLA-DMA, CYP2A6,
PDIA3, JAKMIP1, GIMAP5, UGGT1, PSME2, CYP3A7, IL9R, DAD1, CPED1, SRPK3, CABP4, UGT1A1, ACSL1, F9, ICMT, TMX1, TRAPPC2, VPS35, H6PD, ERG28, PIGH, PIGB, SEC23A, CTSA, STAU1,
GPAT3, UGT2B10, CDIPT, SLC27A2, SLC2A8, PAM16, ANXA7, KTN1, EDEM1, CYP2C19, ABL1, PSEN1, DRD1, CAMLG, SRD5A2, HMGCR, CYP3A43, SERPINB5, VPREB3, VRK2, FKBP10, SEC14L4, PPIC, HERPUD1, VCPIP1,
ALG5, LYSMD3, USE1, NT5C1B, PHTF2, VMA21, PNKD, CACNA1E, ATP2A3, ERN2, SAR1A, DUOX2, UGT2A1, ASAH2, CRELD1, CABP1, FAIM2, SEC22C, RPN1, LRRC8C, TAP2, MYO18A, KCNN2, TM7SF2, TOMM40,
STRA6, SMPD1, ERP44, MGMT, EXT1, KYAT1, MUC2, ALOX5AP, SLC6A4, TP53, TSHR, SDCBP, PDCD6, POMT2, MAN1B1, CH25H, FN1, ITPR3, AHSA1, ALOX15B, TRIM13, CYP7A1, ANK2, ATF6B, P4HTM,
GPRC5C, MMP16, SSTR3, GIMAP7, CYP2C9, NT5C1B-RDH14, SC5D, LYPLA1, TOR1A, MS4A3, TMEM117, TMEM187, GPR143, SEC31A, PACS2, MGST3, SLC41A2, NRP1, UGT1A8, RNF180, DNAJC14, KCNA6, ARB2A, CYP26A1, KCNG3,
BCAR1, DHCR24, RCN1, RCE1, RSAD2, SYT2, PRDX4, MCFD2, OGN, OAS2, CLGN, DUOXA2, NCLN, ARSD, DNAJB11, BLOC1S5, HSP90B1, ZDHHC15, RAB2A, LCLAT1, LMTK1, FNDC5, SPPL3, BFAR, TXNDC5,
LTC4S, PRKCSH, DHCR7, SYVN1, ELOVL4, POMT1, KCNIP4, LIFR, CYP2B6, DECR1, CHRNG, LRPAP1, EDNRB, SURF4, VCP, PIGM, RNF128, MC2R, PSMA4, MX1, KCNQ2, HSD11B1, DNAJC10, CHGA, MSMO1,
CFTR, UPK1A, ATP2A1, CYB5A, STX8, OSBPL5, ABCA7, SACM1L, F13B, APBB1, TMEM132A, ANXA6, DGKD, ERP29, LCTL, UGCG, SEC61A1, PPT2, PTPN2, CYP51A1, HTR2A, SNX14, CYP1B1, CBY1, GAL3ST1,
GPAA1, SEC13, KCNH2, DNM1L, DERL2, NUP62, URI1, INSIG1, TCTN3, ATP6V0C, IL15, FGB, KCNG4, CP, SLC2A13, NT5C3A, G6PC1, SSR2, SHPK, HLA-DOA, CLN6, PAM, RYR1, CASP7, GAL3ST4,
COPE, GNAZ, BCL2, ASGR1, BGN, PDIA6, PEDS1-UBE2V1, IRAG2, CYP2C18, GRIA2, SREBF1, UBQLN1, CYB5R3, TOR3A, SUMF2, ANO5, DERL1, SLC35D1, TAPBPL, AADAC, TFPI2, YIPF1, UGT1A9, UGT2B7, MRAP,
NAXE, TPTE2P2, TRAM1, CYP19A1, TPTE, UNC50, PRKN, RDH10, SUMF1, STUB1, CTSD, PAK2, STX5, GOLGA5, UGT1A3, ADAM19, ERO1B, CD74, TOR1AIP1, SLC31A1, GOSR2, PSEN2, ERLIN2, PSMF1, CD4,
DNAJB9, STX18, HSD17B12, HSD3B7, HOMER1, SCARA3, MBTPS1, TLCD3B, STIM2, PTP4A1, APOC1, MSRB3, PICK1, RTN2, TAPBP, CES1, PIGO, PLOD3, VKORC1, GIT2, SLC30A8, SSPN, PGAP1, RRAS2, EPM2A,
UBE2G2, POR, VKORC1L1, S100A7, CYP1A1, USP20, TPTE2, FIG4, PCSK6, MSMB, UBE2G1, ASPH, GLA, LSS, PLPBP, PDIA2, CNST, ALDH3A2, SLC6A3, CTSS, SGPP1, GRB14, TMTC2, ABCG8, PPIB,
CYP4B1, APP, UGT2B17, LMAN2L, TRPV4, DNASE1, P3H2, CYP2S1, C1QBP, MOGS, CERS6, TRAPPC6B, TGFA, ERAP1, FDFT1, LIMK2, CYP2E1, AGAP2, PDE3B, NAPG, HHATL, MGST2, TG, GAK, CES2,
EMD, APOM, SRP68, GPC2, SERPINH1, ARSG, VWF, ABCG1, MTHFR, G6PD, USP33, HSPD1, SCAP, ATP6V1E1, SLC39A1, MOXD1, RTN4R, ATP2A2, PTGS2, CERS5, FKBP7, JPH1, CHST14, ZMPSTE24, SEC23IP,
TRPV1, TRAM2, PTGES2, SCD, COMT, P4HA1, ERN1, FMO2, SLC8B1, DSE, PIGN, HAP1, B4GALNT1, ATP7A, FABP5, LAT, CALY, MYADML, CNIH4, CYP1A2, CRAT, CTSZ, SLC37A3, AMFR, DNASE1L1,
BEST1, ALG8, HLA-DRA, FATE1, CCDC3, ITGB1, NDUFB8, EXT2, PIGQ, FIBP, UPK3A, XK, CLCC1, CYP2D6, KLHL27, GALNT1, ZFYVE1, TRPC4AP, CYP4A11, JKAMP, POM121, EGFL8, DERL3, PTGFRN, DICER1,
FKBP14, CISD2, PLXNB3, SLC19A4P, MUC1, FNDC4, MME, MICB, NOTCH2, INMT, GOLT1B, KCNN1, APH1B, C3, CYP39A1, KIFAP3, GRK4, POGLUT2, SEC23B, PDIA5, CERS1, SDF2L1, SQLE, SOAT2, SEC63,
EBP, PLIN2, HTRA2, ACER3, CLSTN2, LAMP2, SYPL1, HSPA9, OAS3, TMED10, FCER1A, UPK3B, RTN1, PIGT, CYB5R4, SCAMP5, TBXAS1, SLC36A1, RGMA, CYP3A4, PSENEN, KCNV2, TMEM98, HYOU1, BACE1,
ALG1, PRSS33, YIPF4, HLA-G, RASGRF1, SLAMF7, CALU, INHA, MTOR, TMUB2, UBE2J1, GANAB, OSBPL7, MSR1, HMGCL, GRIN1, HOOK3, KCNRG, POMC, ULK1, DPY19L2P2, PNPLA6, ALG10, RAB1A, GSPT1,
PTGS1, CYP2F1, RC3H2, CYP4Z1, EXTL1, AWAT1, KDELR2, CERK, CLEC4D, TMEM185A, GPER1, PLN, CPD, SCP2, SORT1, IGF1, FGF22, HMOX2, HAX1, ALG12, ARFGEF2, ADGRF5, DLG3, BIK, LSG1,
MAL, MPO, EHD4, HACD2, CALR3, GUSB, CANX, CCNA2, CTSB, NOMO1, FMO3, SLC39A6, DPM2, FKBP9, CD320, EPHX1, KIF1C, HOMER2, BANP, PLCD4, SET, RDH11, PI4K2A, CREB3L3, SPTLC1,
RASGRF2, SLN, MUC16, SLC25A20, HSPA13, DNASE1L2, FAAH, PLOD2, ALG9, ALDH3A1, PEMT, TMEM50A, RTN4, PDIA4, SEC14L3, B3GALNT1, MPIG6B, EDEM3, SEC62, STIM1, ERO1A, SPTLC2, ART1, RCN2, DHRS1,
LTK, PIGK, MGST1, HEXB, PI4K2B, SEC24C, ANXA5, CTSE, DPM3, B3GLCT, RNF170, DUOX1, SGPP2, STS, ATP5F1B, DNAJC5, CASP4, SRPRB, F5, CYP8B1, CFAP46, CLN8, KCNA2, UPK1B, APBA2,
UGT2B28, PREB, SHISA5, PLA2G12A, ZW10, TMPRSS3, PIGZ, HM13, PLEKHA2, APH1A, SEC11C, CD14, MOGAT2, TMEM50B, TMEM130, NOTCH4, THY1, SERPINA1, HMOX1, CABP2, SEMA4F, LONP1, PYGM, CYP2C8, NEU1,
AKT1S1, PJA2, RAB24, PLP2, CLSTN3, SIL1, STX16, ACER1, ACAT2, NHLRC1, CYP26B1, ENTPD5, SLC39A7, CXCL5, LRP6, PDSS1, DPAGT1, BACE2, NRGN, FKBP2, INPP5K, ECM2, CYP7B1, HSD17B6, PI4KB,
FAM3A, BCAP31, ASGR2, UGT1A4, IL24, ST6GAL1, PRNP, GRIK5, GNAI2, ABCG5, SIGMAR1, DNAJC30, ITGB1BP2, TNFRSF6B, SCD5, RDH14, TPST2, MGAT4D, NPC1, UGT2B11, OLFM1, SLC37A4, NTRK1, SEMA3B, ENTPD6,
NECAB3, ABHD14A, YKT6, WFS1, ITM2C, GRM1, CYP4F8, KLK13, DDOST, TRADD, MMGT1, JPH3, SYNCRIP, ORMDL2, GDI2, LMAN1, SGK1, PIGA, ZDHHC16, UGT2B4, SOAT1, SRD5A1, IL4I1, YWHAG, ABCB9,
F2RL2, LRIT1, KCNIP3, TAFA1, ATP6AP1, UBE2J2, HLA-DOB, CLN3, VOPP1, SFTPB, SEC61G, DIO1, RTN3, ALG6, HSD17B2, PEDS1, CDS1, UGT1A6, PLP1, CALR, IDS, JPH2, PTN, TSNAXIP1, CTSW,
P4HA2, VMP1, PHKA1, MMEL1, TMBIM6, PGS1, IFI27, BLMH, TMEM43
